Regulator (lncRNA or gene): HAGLR (HOXD antisense growth-associated long non-coding RNA)
Species: Homo sapiens
Database: LncTarD

Positively regulated targets (14):
- FGF2 (fibroblast growth factor 2): Cervical cancer, ceRNA(miR-877-3p), cell migration(+);cell invasion(+); PMID 32977766
- FZD4 (frizzled class receptor 4): Ovarian cancer, ceRNA(miR-608), cell proliferation(+);cell migration(+);cell invasion(+); PMID 29416930
- SLC27A4 (solute carrier family 27 member 4): Hepatocellular carcinoma, ceRNA(miR-326), cell proliferation(+);cell invasion(+);cell metastasis(+); PMID 32425696
- SOX4 (SRY-box transcription factor 4): Liver cancer, ceRNA(miR-130a-3p), cell metastasis(+); Breast cancer, ceRNA(miR-421), cell proliferation(+);cell cycle(+);cell migration(+);cell invasion(+); PMID 28810927, 30730081
- MMP9 (matrix metallopeptidase 9): Non-small cell lung cancer, ceRNA(miR-133b), cell proliferation(+);cell migration(+);cell invasion(+); PMID 29958139, 28443464
- CCND1 (cyclin D1): Colorectal cancer, ceRNA(miR-526b-3p), cell proliferation(+);cell invasion(+);cell migration(+); PMID 32640404
- MECP2 (methyl-CpG binding protein 2): Parkinson's disease, ceRNA(miR-130a-3p), cell differentiation(+); PMID 34430707
- CDKN1A (cyclin dependent kinase inhibitor 1A): Non-small cell lung cancer, cell proliferation(+);cell invasion(+); PMID 28443464
- PIK3R3 (phosphoinositide-3-kinase regulatory subunit 3): Ovarian cancer, ceRNA(miR-186-5p), epithelial to mesenchymal transition(+);cell migration(+);cell invasion(+);; PMID 30823895
- FOXM1 (forkhead box M1): Prostate cancer, ceRNA(miR-361-5p), cell metastasis(+); PMID 34864822
- E2F8 (E2F transcription factor 8): Malignant glioma, ceRNA(miR-130a), cancer progression(+); PMID 29341117
- ZEB1 (zinc finger E-box binding homeobox 1): Cervical cancer, ceRNA(miR-130a-3p), chemoresistance(+); PMID 29896986
- LDHA (lactate dehydrogenase A): Gastric cancer, ceRNA(miR-338-3p), chemoresistance(+); PMID 34658120
- ARHGAP11A (Rho GTPase activating protein 11A): Hepatocellular carcinoma, ceRNA(miR-19a), cell metastasis(+); PMID 28724429

Negatively regulated targets (9):
- CDKN1C (cyclin dependent kinase inhibitor 1C): Osteosarcoma, histone modification, tumorigenesis(+); PMID 30119259
- E2F1 (E2F transcription factor 1): Lung adenocarcinoma, DNA methylation, cell growth(-);cell proliferation(-);apoptosis process(+); PMID 31194977
- HOXD3 (homeobox D3): Colorectal cancer, epigenetic regulation, MAPK/AKT signaling pathway(+);cell growth(-);cell metastasis(-); PMID 30823921
- miR-133a-3p: Epithelial ovarian cancer, sponge, cell proliferation(+);cell invasion(+);epithelial to mesenchymal transition(+); PMID 29239819
- miR-147a: Non-small cell lung cancer, sponge, cancer progression(+);cell growth(+); PMID 29033588
- MIR204 (microRNA 204): Malignant glioma, sponge, cell proliferation(+);cell invasion(+);cell migration(+);chemoresistance(+); PMID 30784927
- MIR217 (microRNA 217): Colorectal cancer, sponge, cancer progression(+);prognosis(-); PMID 29749477
- PDCD4 (programmed cell death 4): Gastric cancer, epigenetic regulation, chemoresistance(+); PMID 31551012
- RGS3 (regulator of G protein signaling 3): Hepatocellular carcinoma, apoptosis process(-); PMID 28724429

Targets, other relation (1):
- EZH2 (enhancer of zeste 2 polycomb repressive complex 2 subunit): Osteosarcoma, interact with protein, tumorigenesis(+); PMID 30119259
